Macrophages, Epithelium
Mus musculus, singleCellBase

Papers: Aging-Associated Alterations in Mammary Epithelia and Stroma Revealed by Single-Cell RNA Sequencing
Tissue: Epithelium

Markers, PMID 33378681 (4):
- Adgre1 (adhesion G protein-coupled receptor E1)
- Ms4a7 (membrane-spanning 4-domains, subfamily A, member 7)
- Csf1r (colony stimulating factor 1 receptor)
- Fcgr3 (Fc receptor, IgG, low affinity III)

Markers, PMID 33378681 (3):
Cd163 Cd209f Mrc1
